microRNA set: regulation of protein ADP-ribosylation
Species: Homo sapiens
Database: miEAA, miRPathDB GO Biological process mature

microRNAs (1):
hsa-miR-26b-5p
